# Iars

Organism: Mus musculus
Source: miEAA, miRTarBase mature

microRNAs (6):
mmu-miR-376c-3p, mmu-miR-466i-5p, mmu-miR-741-3p, mmu-miR-466k, mmu-miR-297a-5p, mmu-miR-466d-5p
